Organism: Arabidopsis thaliana
Source: miEAA, miRBase Family precursor

microRNAs (1):
ath-MIR3440b

microRNA set: MIR3440
